Organism: Homo sapiens
Source: CellMarker 2.0
Tissue: Ovarian cortex
Condition: Ovarian Cancer

Marker genes (9):
- ACTA2 (actin alpha 2, smooth muscle): review (PMID 34459128)
- CAV1 (caveolin 1): review (PMID 34459128)
- COL6A1 (collagen type VI alpha 1 chain): review (PMID 34459128)
- COL6A2 (collagen type VI alpha 2 chain): review (PMID 34459128)
- DCN (decorin): review (PMID 34459128)
- DDR2 (discoidin domain receptor tyrosine kinase 2): review (PMID 34459128)
- FAP (fibroblast activation protein alpha): review (PMID 34459128)
- PDGFRA (platelet derived growth factor receptor alpha): review (PMID 34459128)
- PDGFRB (platelet derived growth factor receptor beta): review (PMID 34459128)

Cell type: Fibroblast, Ovarian cortex, Ovarian Cancer
Cell Ontology: CL:0000057
Papers: Single-cell transcriptomes reveal heterogeneity of high-grade serous ovarian carcinoma. Clinical and translational medicine 2021 (PMID 34459128)
